Gene list: positive regulation of endothelial cell proliferation
Species: Homo sapiens
Database: Harmonizome dataset GO Biological Process Annotations 2023
Description: Any process that activates or increases the rate or extent of endothelial cell proliferation. (Gene Ontology, GO_0001938)
Link: http://amigo.geneontology.org/amigo/term/GO_0001938
Set type: biological process
Association: gene-biological process associations from curated gene annotations
Measurement: association by literature curation

Genes (78):
VASH2, NELL2, PIK3CD, VEGFD, KDR, AKT3, APELA, PSG1, NRARP, TEK, BMP4, ITGA4, PPP1R16B, PLXNB3, FGFBP1, SIRT1, MYDGF, HIF1A, CDH13, THBS4, GATA2, AKT1, PLCG1, VEGFB, WNT5A,
CCL26, HMGB1, SEMA5A, PDGFB, ITGB3, ZNF580, PGF, EGFL7, GDF2, PDCD6, EMC10, PDPK1, PROX1, ARNT, TGFBR1, BMP2, NR4A1, AGTR1, BMPR2, VEGFA, NELL1, CCL11, IGF2, APLN, AGGF1,
TNFSF12, CCL24, MEN1, JCAD, EGR3, HMOX1, LRG1, EGF, FGF2, PDCL3, MDK, ADAM17, ANG, FGFR1, HTR2B, HMGB2, PRKCA, APLNR, CNTN1, NRAS, VIP, FLT4, PRKD2, PRKD1, VEGFC,
ECM1, SIRT6, STAT5A
